pscs
Homo sapiens, Harmonizome dataset GeneRIF Biological Term Annotations

Set type: biological term
Association: gene-biological term associations from literature-supported statements describing functions of genes
Measurement: association by literature curation

Genes (7):
- LGALS1 (galectin 1)
- DNMT3B (DNA methyltransferase 3 beta)
- GSK3B (glycogen synthase kinase 3 beta)
- MIR210 (microRNA 210)
- REG3A (regenerating family member 3 alpha)
- ENG (endoglin)
- TGFB3 (transforming growth factor beta 3)
